microRNA set: flavin adenine dinucleotide binding (GO:0050660)
Species: Mus musculus
Database: miEAA, GO Annotations indirect mature

microRNAs (42):
mmu-miR-129-1-3p, mmu-miR-129-2-3p, mmu-miR-129-5p, mmu-miR-145a-5p, mmu-miR-146a-5p, mmu-miR-146b-5p, mmu-miR-15a-5p, mmu-miR-1892, mmu-miR-1941-5p, mmu-miR-199a-5p, mmu-miR-19a-3p, mmu-miR-19b-3p, mmu-miR-26a-5p, mmu-miR-2861, mmu-miR-290a-5p, mmu-miR-292a-5p, mmu-miR-298-5p, mmu-miR-3059-5p, mmu-miR-3064-5p, mmu-miR-3085-3p, mmu-miR-3086-3p, mmu-miR-3087-3p, mmu-miR-3091-3p, mmu-miR-3104-3p, mmu-miR-324-3p,
mmu-miR-328-3p, mmu-miR-331-3p, mmu-miR-340-5p, mmu-miR-3470b, mmu-miR-3473c, mmu-miR-3971, mmu-miR-425-5p, mmu-miR-450b-3p, mmu-miR-450b-5p, mmu-miR-486a-5p, mmu-miR-486b-5p, mmu-miR-532-3p, mmu-miR-574-5p, mmu-miR-669n, mmu-miR-692, mmu-miR-877-5p, mmu-miR-9-5p
